ventral nuclei
Mus musculus (genes given as human orthologs), Harmonizome dataset Allen Brain Atlas Adult Mouse Brain Tissue Gene Expression Profiles

Set type: tissue
Association: gene-tissue associations by differential expression of gene across tissues
Measurement: gene expression by in situ hybridization

High expression (542):
GJC1, MYO5A, ADARB2, PEAK1, SLC35E2B, FRYL, CRYBB3, SOCS6, GLRX2, FHDC1, EML3, CEND1, ABHD12B, MCU, EXTL3, LEF1, PPARD, TMEM131, RHOU, SECISBP2L, LHFPL6, MB21D2, SPTLC2, THEMIS, CRYBG1,
PTPN4, ADARB1, SH3D19, PRKCD, KHDC4, RAB37, IRAG1, KDM3B, SYNJ2, RORA, EHBP1, RAMP3, SYT9, PPP4R4, HEXIM1, IFNB1, ERO1B, NSMF, GLIPR2, PPP2R5D, TSPAN14, PDZD8, BMERB1, MTMR7, FAM110B,
TP63, SAMD5, NDUFA10, GPR12, PLEKHG1, ZNF804A, SNAPC5, CAPN10, IYD, FRAS1, SCUBE2, TAFA4, IFT57, RAB4A, DEPDC5, VANGL1, KCNC2, IAH1, GGT7, ABCA9, PTPN3, F2R, MRPS9, LRTM2, LAMP2,
ENAH, BOK, NCBP3, GRM1, AFAP1, PALM2AKAP2, SLC11A1, ATP2A2, BOD1L1, TLCD4, UROS, GDPD5, TTLL7, PLCB4, GDF11, RTTN, TBC1D25, AKR1C4, RRP9, RGS16, RHOB, APBB2, SLC25A37, CLMN, FAR2,
DNAAF19, SIAH1, PCDHA1, FBXO9, OAS2, WRAP73, CCDC136, CACNA1C, MYH13, TBC1D14, CHRNA4, NCEH1, PALS2, SHISAL1, TFEB, C11orf87, IRS2, ATP5F1D, ADAMTS19, GBE1, ZNF585A, NEK1, TNNT1, ELMO1, ARL5C,
PCP4, KCNQ3, SHC3, GABRA4, ADAMTS15, EML1, AMOTL1, ADGRA1, CHRNB2, ARSA, OGG1, FAM20C, ATP11C, ZFAT, HOMER2, PDP1, HYCC2, OGFRL1, GABRD, LRRTM1, SRXN1, SERGEF, RORB, PTPN7, CDYL,
IGF1R, ADGRF5, MEGF9, RAB3C, TEX56P, GSS, CACNB2, GABRB2, GABBR2, ARHGAP28, SASH1, ESYT2, SETD7, MEDAG, DNAI1, CD3D, RAP1GDS1, NUP37, NRL, HR, KLHL11, AVPI1, TAS2R13, ZMAT4, OLR1,
EPO, ITGB3, NRIP3, PLGRKT, ANAPC7, CETN1, FLNB, CNTN4, CCDC175, TEKT5, USP44, WFDC9, UFL1, B4GALT5, TTC19, XYLT2, GRK3, CLPX, RRAD, TLN2, PHACTR4, ARL3, NOPCHAP1, VWC2, MICAL2,
INPP4B, MANBA, FANCL, EVA1B, ACKR3, MINDY2, CENPC, PPM1H, FZD6, NADK2, GALNT17, YBEY, PTGER3, FIGN, MYO1B, CNKSR1, CAMK1D, RELL1, TSPAN33, IFT122, NTNG1, TASL, SERPINA7, HRH3, SLITRK6,
FADS6, GZMA, MGST3, AKR1E2, VASH2, DDAH1, ANKRD34C, ATF4, PLEC, UNC45A, CTNNBIP1, PGK1, SENP8, PRSS37, MLEC, VSIG8, NSMCE2, CNKSR3, OSBPL5, TMEM163, SPTAN1, PRDX5, PKD2, ZSCAN21, CBX4,
REPS2, GALNT5, PRKCH, MEFV, GPC1, FEZ2, PPP2CB, TMEM220, NCAPD3, CCDC134, GRK1, TRMT10C, PTF1A, WRN, RCAN2, PAXX, ZBTB38, OPN3, CDKL5, AGFG1, SLC1A1, RGS8, MYBPH, AKAP10, ZFAND6,
GALNT9, NT5DC3, DCLK2, MECP2, SLCO1B3, MIF4GD, RASL11A, TSG101, TFCP2L1, RASGEF1B, ORC2, INPP5A, NIN, CLMB, DLGAP4, PALLD, VCF1, PRKG2, TRIM65, CATSPERZ, SEMA6A, TMEM139, KCNJ9, DRD3, VIPR2,
PRSS27, CYP46A1, CTHRC1, KRT18, LMNTD2, POLR1E, HMMR, ZDHHC11, WDR5, DGKI, CLVS1, TPGS1, ATP1B1, ENTREP1, TSPAN9, ITGAE, BTBD2, RMI1, TIAM1, MRPS28, ST6GALNAC1, SHANK3, CSE1L, NGF, GLRX,
COMT, RETREG1, DPY19L2, POLR1F, APOBEC4, RBM48, MIEF2, TAGAP, GTF2IRD1, GRK5, KCNJ12, ZDHHC22, IL1RAP, ATG9A, RASSF3, KITLG, NR2F1, LCN8, ECM1, SLC15A5, CADM4, OPLAH, PHKA2, GLMN, ACOT13,
SDK2, SPOCK1, RNF220, BTBD6, RBFOX1, TMPRSS3, CACNG5, CPLX1, LRRN2, SCN2B, ALPI, NFE2L3, ACAD11, L1CAM, KCNIP4, TRDMT1, RAD54L2, PAQR8, ARL14EP, ARID5A, FAM163A, SIK3, UNC119B, RHOC, CCM2,
COLGALT2, ZFAND1, PCCB, PDE7B, CTNND1, ABCF1, SLC24A2, SEPTIN10, ATRX, TUBGCP5, POU5F2, MLF2, TSPAN11, CKAP4, PMVK, SPOCK3, TP53INP2, PPP2R5E, RAP1GAP, WNT3, TPGS2, SHOX2, FGD3, CFAP107, IL1B,
SLC45A1, COL6A6, UNC5C, PLEKHD1, NEIL2, IQCE, MYO5C, MRGBP, CWH43, RIMS3, GRB14, GPR4, PHLPP1, TSGA13, CACNA1G, MSRB1, TM7SF2, WNK2, FRMD4A, TMEM164, UBE2G1, ADAM11, UBE2W, PCDH9, REEP2,
TNFRSF11A, NCOA1, SFMBT2, EFNA4, RMDN2, PRDM6, YEATS2, FEN1, GOT2, OR6A2, TCF7L2, EPN3, SLC12A8, PDHX, HAAO, CFTR, SACK1C, APIP, PLEKHM2, ADPGK, GCDH, SH2D6, FUNDC2, NIPSNAP2, MYLK4,
DIO2, SMIM20, ATG4A, FABP1, CDAN1, IL23A, GRID2IP, RNASEH2C, SNAP23, SCAI, UGT2A1, ZDHHC14, SEL1L3, MARCO, TTC5, USP13, OR52B4, LYPD8, RAB23, REV1, TRNP1, RAD23A, CDK16, ATP10A, PPP1R9B,
OSBPL3, UGT2B17, CTNNB1, TMEM258, GPR107, SHC1, SLC6A13, IL18R1, SPON1, EDARADD, EEF2KMT, ZNF266, NOL9, MRPL51, THSD7A, TRPM6, TMEM8B, INPP5D, MGAT5, SULT1C2, MPHOSPH9, PPM1L, SLITRK3, NARF, KCNA4,
CLASP2, ADCY10, WDR44, ITGA2, TXK, CBX8, HDAC9, RCC2, ACTL9, PARP2, VGLL1, RIT1, NUDT19, GAST, ZMYND19, FH, TDP2, LAMA5, FUT9, CREG1, ATXN1, HUS1B, FAM185A, LIG4, USP48,
SLCO2A1, PRICKLE1, OR4E2, BCL2L14, COQ9, CENPK, ADRB1, OXSR1, QRFPR, TBC1D22A, PPFIBP1, MRPL3, HAGH, RFT1, AGPAT5, MCCC2, PKP2

Low expression (303):
PPP1R3B, GCNT2, CCR8, CPA1, NEU2, PTPRU, MMP8, AFDN, GARIN5A, LYSMD3, C8orf58, TSR3, ARHGAP33, PRR9, PABPC4, SYN3, ZNF518A, CROCC, EML5, C1QTNF3, KLHL31, GRXCR2, NTN1, DCBLD1, EPB41L1,
SLC9A9, ERP29, SCGB3A1, STX19, KRT32, CTDSPL, LAIR1, CRIPTO, NEURL1, RYR2, FREM2, USB1, FBN1, NGEF, ASPHD2, RPS10, NDST4, TMEM217, SSBP2, TRPC5, RPS12, PLCXD3, GPR85, B3GNT2, CHMP2A,
COL6A1, PHYHIPL, SLC67A2, HEATR6, NME8, P2RY10, AMBN, PAX9, LYSET, DPAGT1, ACAT2, AGRP, RBIS, HM13, IL1RAPL2, ACTR3, PENK, PGR, IQSEC3, MAP2K1, VANGL2, C1orf115, TMEM109, SPEF2, RAPGEF4,
SSH2, TSPYL5, WSCD2, SFRP1, LMAN2L, LAMA3, MMP21, PARM1, DSCAM, MLC1, TMEM219, VAV2, DMBX1, GORASP1, RGS10, SLC22A25, ENSA, CACNA1E, NSMCE1, FSCN3, CD96, C1orf21, GMIP, SRGAP3, ATP8A1,
CIMAP1C, GTF2A2, CNR1, ERCC6L, PJVK, HUNK, LAYN, SERPINI1, ARHGAP26, CMTM7, ADCYAP1R1, ADAM33, DET1, LOC728392, ZFP82, HCN1, STXBP5L, PAK6, ZNF711, ANO2, TMEM117, ATP6V0A4, GOLGA7B, BRD8, VPS26B,
CYP2C8, AKR1C3, PKHD1, CADM1, GREB1L, PPM1D, PSMF1, CHST15, ZNF446, PSD, FXYD6, CBLC, SOX5, PFKFB4, CCDC171, EPHX1, ATAD2, MAP4K1, PGGHG, GDF2, TAS2R7, HSPA14, PSMD12, PARP9, C1GALT1,
ANKFN1, MKRN2OS, AKR1B1, DPM2, ITFG1, PDZRN3, ERAP1, RADIL, GBP2, MCEMP1, TAGLN2, RBMX2, SLC25A24, SLC22A17, TTLL4, SSBP3, NCAM2, C12orf43, ATP10B, BCAS2, GATA4, HPS4, DLG1, SMURF2, KLHDC8B,
GPR87, PTN, BTG3, H3C15, NEK2, RABL3, LHX4, GLYCTK, CYGB, MAN1A1, CCDC178, COQ4, TMEM44, SLA, AADACL4, RELN, NLGN2, INTS8, SMG5, SAMSN1, LRRC34, STX1B, MRGPRX3, GASK1B, TSN,
SLC7A14, FOSL2, RHOQ, MAML3, PHC2, DHRS7, RNF213, LACC1, KCNT1, CTSK, MEST, RBBP8, ETFB, TRERF1, ADGRF4, PFKFB3, DKK3, RNPS1, TAP2, DENND3, SORL1, INSRR, TMEM131L, TLR8, CCNB2,
TRIQK, HAT1, P2RX2, SCG3, KLF11, TMCO4, NXN, RCAN1, GNMT, CLN8, RPL12, FIGNL1, PUDP, GTF2H2, B4GALT6, WASHC1, TRAM2, FUNDC1, ACTL6B, BTK, GALNT2, COX16, SLC9A5, TCFL5, DNAJC17,
SNX5, UBR1, CTBP2, CADPS2, PHF6, CDKN1A, PPP1R7, FHAD1, BMP8A, MTHFD2, PATE2, EPGN, HPCA, SPNS2, MRPS6, ZG16, TVP23B, SLC6A14, SOAT2, ADGRL2, PIERCE1, CXorf66, RASGEF1A, MPP4, RHPN1,
TMEM45B, RHBDL3, MCM3AP, DIP2C, LAMP5, ACTN1, CACYBP, SLC26A8, RAB3B, NPTX1, PRXL2B, RPS19, SPHKAP, APOH, CASTOR2, LCLAT1, CCL1, AQR, TERB2, GTSF1L, PAWR, KBTBD12, CD164, CNTF, NUCB1,
KCNC4, ALCAM, LSM2
